Organism: Mus musculus
Source: Gene Ontology annotations
Aspect: biological process
Evidence codes: IMP mutant phenotype

Genes annotated directly (1):
- Foxj1 (forkhead box J1): involved in, IMP PMID:16002694

GO term: positive regulation of central B cell tolerance induction
Any process that activates or increases the frequency, rate, or extent of central B cell tolerance induction.
Identifier: GO:0002897
Synonyms: up regulation of central B cell tolerance induction; up-regulation of central B cell tolerance induction; upregulation of central B cell tolerance induction
Parent terms: is a positive regulation of central tolerance induction; is a positive regulation of B cell tolerance induction; is a regulation of central B cell tolerance induction
Regulates: positively regulates central B cell tolerance induction
